adult posterior abdominal ganglion neuron
Drosophila melanogaster, Alliance of Genome Resources curated wild-type expression

Neuron located in the posterior region of the abdominal ganglion. These neurons are sexually dimorphic, fasciculate with the abdominal nerve trunk and innervate the reproductive organs of the adult. This includes the post-embryonic Ilp7 neurons and the serotonergic abdominal giant neurons.

Identifier: FBbt:00110662
Parent terms: is a abdominal neuron; is a adult efferent neuron; is a adult VNC neuron; part of adult abdomen
Child terms with annotated genes: adult dorsal posterior Ilp7 neuron (2); serotonergic abdominal giant (male) neuron (2); adult post-embryonic ventral posterior Ilp7 (female) neuron (3)

Genes expressed here (1):
- Abd-B (Abdominal B): (adult stage, in situ reporter) PMID:24998527

Further genes annotated to more specific terms (2):
fru, Ilp7
